# cervical adenocarcinoma

Organism: Homo sapiens
Source: Rat Genome Database disease ontology annotations
Evidence codes: IEP expression pattern

A cervix carcinoma that derives from epithelial cells of glandular origin.

Genes annotated directly (4):
- TP53 (tumor protein p53): disease progression, IEP PMID:17354237
- TFRC (transferrin receptor): IEP PMID:9739406
- TFF1 (trefoil factor 1): IEP PMID:10727981
- SPINK1 (serine peptidase inhibitor Kazal type 1): IEP PMID:2258083

Further genes annotated to more specific terms (1):
STK11

Identifier: DOID:3702
Synonyms: adenocarcinoma cervix uteri; adenocarcinoma of cervix; adenocarcinoma of the uterine cervix
Parent terms: is a cervix carcinoma; is a adenocarcinoma
Child terms with annotated genes: cervical mucinous adenocarcinoma (1)
